Sprengel anomaly
Homo sapiens, Human Phenotype Ontology gene annotations

A congenital skeletal deformity characterized by the elevation of one scapula (thus, one scapula is located superior to the other).

Identifier: HP:0000912
Synonyms: Congenital, upward displacement of the scapula; High scapula; High shoulder blade; Sprengel deformity
Parent terms: is a Abnormal scapula morphology

Genes with this phenotype in their diseases (53):
- ADA2 (adenosine deaminase 2): Diamond-Blackfan anemia (ORPHA:124, occasional)
- BRAF (B-Raf proto-oncogene, serine/threonine kinase): Noonan syndrome with multiple lentigines (ORPHA:500, frequent)
- CDH2 (cadherin 2): agenesis of corpus callosum, cardiac, ocular, and genital syndrome (OMIM:618929, 2/9)
- EFNB1 (ephrin B1): craniofrontonasal syndrome (OMIM:304110, 1/5); Craniofrontonasal dysplasia (ORPHA:1520, frequent)
- EMD (emerin): X-linked Emery-Dreifuss muscular dystrophy (ORPHA:98863, frequent)
- FHL1 (four and a half LIM domains 1): X-linked Emery-Dreifuss muscular dystrophy (ORPHA:98863, frequent)
- FLNA (filamin A): Frontometaphyseal dysplasia (ORPHA:1826, occasional)
- GATA1 (GATA binding protein 1): Diamond-Blackfan anemia (ORPHA:124, occasional)
- GDF3 (growth differentiation factor 3): Isolated Klippel-Feil syndrome (ORPHA:2345, frequent)
- GDF6 (growth differentiation factor 6): Klippel-Feil syndrome 1, autosomal dominant (OMIM:118100, 21/50); Isolated Klippel-Feil syndrome (ORPHA:2345, frequent)
- HEATR3 (HEAT repeat containing 3): Diamond-Blackfan anemia (ORPHA:124, occasional)
- HSPG2 (heparan sulfate proteoglycan 2): Schwartz-Jampel syndrome (ORPHA:800, occasional)
- LMNA (lamin A/C): Autosomal recessive Emery-Dreifuss muscular dystrophy (ORPHA:98855, frequent); Autosomal dominant Emery-Dreifuss muscular dystrophy (ORPHA:98853, frequent)
- MAP3K7 (mitogen-activated protein kinase kinase kinase 7): Frontometaphyseal dysplasia (ORPHA:1826, occasional)
- MEOX1 (mesenchyme homeobox 1): Isolated Klippel-Feil syndrome (ORPHA:2345, frequent); Klippel-Feil syndrome 2, autosomal recessive (OMIM:214300)
- NPR2 (natriuretic peptide receptor 2): Acromesomelic dysplasia, Maroteaux type (ORPHA:40, frequent)
- PAX3 (paired box 3): Waardenburg syndrome type 1 (ORPHA:894, occasional); Waardenburg syndrome type 1 (OMIM:193500)
- PTCH1 (patched 1): basal cell nevus syndrome 1 (OMIM:109400)
- PTPN11 (protein tyrosine phosphatase non-receptor type 11): Noonan syndrome with multiple lentigines (ORPHA:500, frequent)
- RAF1 (Raf-1 proto-oncogene, serine/threonine kinase): Noonan syndrome with multiple lentigines (ORPHA:500, frequent)
- RPL11 (ribosomal protein L11): Diamond-Blackfan anemia 7 (OMIM:612562); Diamond-Blackfan anemia (ORPHA:124, occasional)
- RPL15 (ribosomal protein L15): Diamond-Blackfan anemia (ORPHA:124, occasional)
- RPL18 (ribosomal protein L18): Diamond-Blackfan anemia (ORPHA:124, occasional)
- RPL26 (ribosomal protein L26): Diamond-Blackfan anemia (ORPHA:124, occasional)
- RPL27 (ribosomal protein L27): Diamond-Blackfan anemia (ORPHA:124, occasional)
- RPL31 (ribosomal protein L31): Diamond-Blackfan anemia (ORPHA:124, occasional)
- RPL35 (ribosomal protein L35): Diamond-Blackfan anemia (ORPHA:124, occasional)
- RPL35A (ribosomal protein L35a): Diamond-Blackfan anemia (ORPHA:124, occasional)
- RPL5 (ribosomal protein L5): Diamond-Blackfan anemia (ORPHA:124, occasional)
- RPL8 (ribosomal protein L8): Diamond-Blackfan anemia (ORPHA:124, occasional)
- RPL9 (ribosomal protein L9): Diamond-Blackfan anemia (ORPHA:124, occasional)
- RPS10 (ribosomal protein S10): Diamond-Blackfan anemia (ORPHA:124, occasional)
- RPS15A (ribosomal protein S15a): Diamond-Blackfan anemia (ORPHA:124, occasional)
- RPS17 (ribosomal protein S17): Diamond-Blackfan anemia (ORPHA:124, occasional)
- RPS19 (ribosomal protein S19): Diamond-Blackfan anemia (ORPHA:124, occasional)
- RPS20 (ribosomal protein S20): Diamond-Blackfan anemia (ORPHA:124, occasional)
- RPS24 (ribosomal protein S24): Diamond-Blackfan anemia (ORPHA:124, occasional)
- RPS26 (ribosomal protein S26): Diamond-Blackfan anemia (ORPHA:124, occasional)
- RPS27 (ribosomal protein S27): Diamond-Blackfan anemia (ORPHA:124, occasional)
- RPS28 (ribosomal protein S28): Diamond-Blackfan anemia (ORPHA:124, occasional)
- RPS29 (ribosomal protein S29): Diamond-Blackfan anemia (ORPHA:124, occasional)
- RPS7 (ribosomal protein S7): Diamond-Blackfan anemia (ORPHA:124, occasional)
- SEPTIN9 (septin 9): Neuralgic amyotrophy (ORPHA:2901, frequent)
- SF3B4 (splicing factor 3b subunit 4): Acrofacial dysostosis, Rodríguez type (ORPHA:1788, frequent)
- SYNE1 (spectrin repeat containing nuclear envelope protein 1): Autosomal dominant Emery-Dreifuss muscular dystrophy (ORPHA:98853, frequent)
- SYNE2 (spectrin repeat containing nuclear envelope protein 2): Autosomal dominant Emery-Dreifuss muscular dystrophy (ORPHA:98853, frequent)
- TBX2 (T-box transcription factor 2): vertebral anomalies and variable endocrine and T-cell dysfunction (OMIM:618223, 3/4)
- TBX3 (T-box transcription factor 3): Ulnar-mammary syndrome (ORPHA:3138, occasional)
- TBX5 (T-box transcription factor 5): Holt-Oram syndrome (ORPHA:392, occasional)
- TMCO1 (transmembrane and coiled-coil domains 1): craniofacial dysmorphism, skeletal anomalies, and impaired intellectual development 1 (OMIM:213980, 8/10); Cerebrofaciothoracic dysplasia (ORPHA:1394, frequent)
- TMEM43 (transmembrane protein 43): Autosomal dominant Emery-Dreifuss muscular dystrophy (ORPHA:98853, frequent)
- TSR2 (TSR2 ribosome maturation factor): Diamond-Blackfan anemia (ORPHA:124, occasional)
- WBP11 (WW domain binding protein 11): vertebral, cardiac, tracheoesophageal, renal, and limb defects (OMIM:619227, 4/9)
